peroxisomal membrane
Candidozyma auris, Gene Ontology annotations

The lipid bilayer surrounding a peroxisome.

Identifier: GO:0005778
Synonyms: peroxisome membrane
Parent terms: is a microbody membrane; part of peroxisome
Child terms with annotated genes: extrinsic component of intraperoxisomal membrane (2)
Aspect: cellular component
Evidence codes: IEA electronic annotation

Genes annotated directly (1):
- B9J08_001041: located in, IEA

Further genes annotated to more specific terms (2):
B9J08_004926 CJI97_005010
